ZNF286B (zinc finger protein 286B (pseudogene))
Homo sapiens, ChEA3 tissue library, all tissues

Content: genes co-expressed with the factor in samples of this tissue

Co-expressed genes (300):
ZNF286A, SOX11, SOX4, DPYSL2, PTBP2, TUBA1A, MAP1B, CXADR, MORF4L1, MLLT11, WNK3, SRSF6, ETNK1, EFR3B, ZDHHC15, ENAH, RO60, ZNF738, MRPL42, SKIDA1, NREP, RNFT2, RUNX1T1, NFIA, C17orf75,
ACVR2A, STMN1, TCF23, ELOVL6, SUGT1, ZNF714, MMS22L, MAPK1IP1L, LRRC49, ZNF124, RP11-307A17.2, JAKMIP2, RP4-635E18.9, C3orf70, CRB1, AC002429.5, ARL17B, ZNF462, ZNF486, FNBP1L, ADD2, TCF4, UBE2Q2P2, ZNF713, IFT81,
ZBTB8B, ZNF519, TIA1, ZNF121, ASB3, KLHL28, RPAIN, CSRP2, ANKRD10, PCDHB1, NHSL1, AP006285.1, AP006285.2, AMER2, HINFP, CALM2, TMEM213, ZNF835, ALG9, FAM110B, MAP2, MARCHF6, SOX5, SRSF3, ATRX,
RP11-646I6.3, BTF3L4, AEBP2, SLC30A7, ZNF793, RP11-619A10.1, ZNF382, IZUMO2, ARID2, CRYZL1, ZNF253, TRIM45, ARRDC3, PAAF1, ELAVL4, FAM76A, OLA1P3, SERAC1, RP11-15G8.1, MGAT4C, ZNF66, DCX, DNMT3A, LINC02210, TRIM73,
ZNF814, RP11-515E23.1, HCAR1, PHIP, RAD52, MAPK10, DCLRE1C, TIAM2, SRGAP2B, SUZ12P1, RIC3, PAK5, MARCKS, ZNF891, SANBR, METTL6, THUMPD1, MTHFD2P1, EIF4E, YWHAQP5, PDE6A, PDS5B, ASPA, SKA2, SERF1B,
MIR1915HG, DRAXIN, ZNF195, FAM161A, ZNF570, SAG, ICA1L, AL365202.1, TMEM33, DNAJC18, ZNF99, TMSB15A, RRP15, GRIA4, AP4S1, DHX36, FBXO48, FAM117B, CFAP97D1, MYT1L, PAFAH1B2, KBTBD6, FBXL2, AKAP9, EFCAB5,
ADNP, CTC-359D24.3, RUFY2, PAFAH1B3, GSTA4, KIAA1210, RP11-111M22.2, KB-1980E6.2, CNTNAP2, PXYLP1, NPFFR1, OPRD1, RP11-455G16.1, CASP2, TBL1XR1, FOXL2NB, ST8SIA1, RP5-1000K24.2, RP1-76C18.1, CA5A, FAM171B, SRP14, ALG14, GPLD1, HDAC2,
SPATA6L, CCNB3P1, FZD3, CRPPA, LCA5L, ZNF557, TMEM169, ATAT1, CNOT9, CHD7, AC005176.2, ZNF84, SYT14, CCDC38, USHBP1, MTF2, SENP5, TRIM59, RP11-503N18.5, SERF1A, TSPAN10, PGAP1, TRAPPC2, MARCKSL1P2, METTL2A,
CTC-281F24.3, ZFP14, CRX, GDAP1, KLHL7, FGF9, ZNF605, SRGAP3, SARNP, RAD54L2, HDIP1, THAP6, ZBTB8A, TMEM41B, MCF2L2, SRP9, SUMO1, ZFR2, NYAP2, CTD-2521M24.4, RP11-1264N5.1, TIMM21, CTTNBP2, ZNF500, ZNF626,
MDM4, GSTO2, ANKRD36B, DERL2, SBNO1, PAK3, HTN1, C2orf92, TRA2A, ZNF774, SVBP, C1orf167, ZNF826P, FOXG1, ZNF451, FAM227A, BEND3, RP5-961K14.2, ZNF100, ZNF674, ROBO2, HECW1, HNRNPH1, KIN, ZNF347,
PCDHA4, MYO3B, CNR2, SLX4IP, AC156455.2, DCUN1D4, FGF13, WTAP, PGBD4, NUDT3, CADM1, GNG4, WDR17, CRMP1, SAR1A, CFAP69, AP002962.1, NTRK3, RSPRY1, PCDHA9, ZNF791, NAA15, TTC3, CCDC90B, C12orf43,
ZNF26, CBX5, ZNF8, ANKS1B, RP11-617J18.1, NCMAP, ORC4, NEUROD6, PPIL4, ZNF660, F2RL3, EFCAB3, NDST3, FBXL20, HUNK, CDKL1, SCRG1, ARIH2OS, C6orf62, GTF2IRD2, FXYD6, ZNF527, WSB1, FAM13C, ST8SIA2
